GO term: arginine-tRNA ligase activity
Species: Candidozyma auris
Database: Gene Ontology annotations
Description: Catalysis of the reaction: ATP + L-arginine + tRNA(Arg) = AMP + diphosphate + L-arginyl-tRNA(Arg).
Identifier: GO:0004814
Synonyms: arginyl-tRNA synthetase activity
Parent terms: is a aminoacyl-tRNA ligase activity
Aspect: molecular function
Evidence codes: IEA electronic annotation

Genes annotated directly (1):
- CJI97_001069: enables, IEA
